Organism: Mus musculus
Source: Gene Ontology annotations
Aspect: biological process
Evidence codes: IEA electronic annotation; ISO sequence orthology; ISS sequence or structural similarity

Genes annotated directly (1):
- Rab26 (RAB26, member RAS oncogene family): involved in, ISS; ISO; IEA

Further genes annotated to more specific terms (54):
- Ascl3 (achaete-scute family bHLH transcription factor 3)
- Bmp7 (bone morphogenetic protein 7)
- Cdh1 (cadherin 1)
- Cela1 (chymotrypsin-like elastase family, member 1)
- Clcn2 (chloride channel, voltage-sensitive 2)
- Cst3 (cystatin C)
- Ctnnd1 (catenin delta 1)
- Dag1 (dystroglycan 1)
- Eda (ectodysplasin-A)
- Edar (ectodysplasin-A receptor)
- Egfr (epidermal growth factor receptor)
- Esrp1 (epithelial splicing regulatory protein 1)
- Esrp2 (epithelial splicing regulatory protein 2)
- Fgf10 (fibroblast growth factor 10)
- Fgf7 (fibroblast growth factor 7)
- Fgf8 (fibroblast growth factor 8)
- Fgfr1 (fibroblast growth factor receptor 1)
- Fgfr2 (fibroblast growth factor receptor 2)
- Foxc1 (forkhead box C1)
- Igf1 (insulin-like growth factor 1)
- Igf1r (insulin-like growth factor I receptor)
- Igf2 (insulin-like growth factor 2)
- Igsf3 (immunoglobulin superfamily, member 3)
- Il6 (interleukin 6)
- Insr (insulin receptor)
- Lama1 (laminin, alpha 1)
- Lama5 (laminin, alpha 5)
- Muc19 (mucin 19)
- Nfib (nuclear factor I/B)
- Nkx3-1 (NK3 homeobox 1)
- Nr5a2 (nuclear receptor subfamily 5, group A, member 2)
- Nrp1 (neuropilin 1)
- Pax6 (paired box 6)
- Pdgfb (platelet derived growth factor subunit B)
- Pdx1 (pancreatic and duodenal homeobox 1)
- Plxna1 (plexin A1)
- Plxnd1 (plexin D1)
- Polb (polymerase (DNA directed), beta)
- Ptf1a (pancreas specific transcription factor, 1a)
- Sema3a (sema domain, immunoglobulin domain (Ig), short basic domain, secreted, (semaphorin) 3A)
- Sema3c (sema domain, immunoglobulin domain (Ig), short basic domain, secreted, (semaphorin) 3C)
- Shh (sonic hedgehog signaling molecule)
- Sox10 (SRY (sex determining region Y)-box 10)
- Sox9 (SRY (sex determining region Y)-box 9)
- Srp54a (signal recognition particle 54A)
- Tfcp2l1 (transcription factor CP2-like 1)
- Tgfb1 (transforming growth factor, beta 1)
- Tgfb2 (transforming growth factor, beta 2)
- Tgfb3 (transforming growth factor, beta 3)
- Tgm2 (transglutaminase 2, C polypeptide)
- Tnf (tumor necrosis factor)
- Twsg1 (twisted gastrulation BMP signaling modulator 1)
- Wls (wntless WNT ligand secretion mediator)
- Xbp1 (X-box binding protein 1)

GO term: exocrine system development
Progression of the exocrine system over time, from its formation to a mature structure. The exocrine system is a system of hormones and glands, where the glands secrete straight to a target site via ducts or tubes. The human exocrine system includes the salivary glands, sweat glands and many glands of the digestive system.
Identifier: GO:0035272
Parent terms: is a system development; is a animal gross anatomical part developmental process
Child terms with annotated genes: salivary gland development (40); exocrine pancreas development (11); lacrimal gland development (8)
